microRNA set: reelin-mediated signaling pathway (GO:0038026)
Species: Homo sapiens
Database: miEAA, GO Annotations indirect mature

microRNAs (168):
hsa-miR-100-3p, hsa-miR-100-5p, hsa-miR-101-3p, hsa-miR-105-5p, hsa-miR-106b-5p, hsa-miR-10a-5p, hsa-miR-10b-5p, hsa-miR-1180-5p, hsa-miR-1197, hsa-miR-124-3p, hsa-miR-1250-3p, hsa-miR-1277-5p, hsa-miR-1279, hsa-miR-128-3p, hsa-miR-129-5p, hsa-miR-1305, hsa-miR-130b-3p, hsa-miR-130b-5p, hsa-miR-135a-5p, hsa-miR-136-5p, hsa-miR-138-5p, hsa-miR-141-3p, hsa-miR-1537-5p, hsa-miR-15a-5p, hsa-miR-15b-5p,
hsa-miR-16-5p, hsa-miR-17-5p, hsa-miR-18a-5p, hsa-miR-190a-3p, hsa-miR-192-5p, hsa-miR-195-5p, hsa-miR-19b-3p, hsa-miR-20a-5p, hsa-miR-20b-5p, hsa-miR-215-5p, hsa-miR-221-3p, hsa-miR-222-3p, hsa-miR-223-3p, hsa-miR-2355-3p, hsa-miR-2681-5p, hsa-miR-296-3p, hsa-miR-30b-5p, hsa-miR-3119, hsa-miR-3120-5p, hsa-miR-3152-5p, hsa-miR-3156-3p, hsa-miR-3161, hsa-miR-32-3p, hsa-miR-32-5p, hsa-miR-329-3p,
hsa-miR-335-5p, hsa-miR-338-5p, hsa-miR-339-5p, hsa-miR-362-3p, hsa-miR-3671, hsa-miR-371a-5p, hsa-miR-371b-5p, hsa-miR-372-5p, hsa-miR-373-5p, hsa-miR-374a-5p, hsa-miR-375-3p, hsa-miR-376c-3p, hsa-miR-377-3p, hsa-miR-3926, hsa-miR-3941, hsa-miR-3973, hsa-miR-409-5p, hsa-miR-4280, hsa-miR-4301, hsa-miR-4312, hsa-miR-4433a-5p, hsa-miR-4433b-5p, hsa-miR-4457, hsa-miR-4639-3p, hsa-miR-4646-3p,
hsa-miR-4659a-5p, hsa-miR-4659b-5p, hsa-miR-4686, hsa-miR-4718, hsa-miR-4731-3p, hsa-miR-4742-3p, hsa-miR-4753-3p, hsa-miR-4763-5p, hsa-miR-4768-5p, hsa-miR-4774-3p, hsa-miR-4776-3p, hsa-miR-4789-3p, hsa-miR-4789-5p, hsa-miR-4801, hsa-miR-483-3p, hsa-miR-493-3p, hsa-miR-4999-5p, hsa-miR-5007-3p, hsa-miR-5011-5p, hsa-miR-5189-3p, hsa-miR-518a-5p, hsa-miR-5197-5p, hsa-miR-519d-3p, hsa-miR-520g-3p, hsa-miR-520h,
hsa-miR-527, hsa-miR-532-3p, hsa-miR-548a-3p, hsa-miR-548a-5p, hsa-miR-548ab, hsa-miR-548ad-5p, hsa-miR-548ae-5p, hsa-miR-548ak, hsa-miR-548am-5p, hsa-miR-548ap-5p, hsa-miR-548aq-5p, hsa-miR-548ar-3p, hsa-miR-548ar-5p, hsa-miR-548as-5p, hsa-miR-548au-5p, hsa-miR-548ay-5p, hsa-miR-548az-3p, hsa-miR-548b-5p, hsa-miR-548bb-5p, hsa-miR-548c-5p, hsa-miR-548d-5p, hsa-miR-548e-3p, hsa-miR-548f-3p, hsa-miR-548h-5p, hsa-miR-548i,
hsa-miR-548j-5p, hsa-miR-548o-5p, hsa-miR-548s, hsa-miR-548w, hsa-miR-548y, hsa-miR-5582-3p, hsa-miR-5589-3p, hsa-miR-559, hsa-miR-5590-5p, hsa-miR-561-3p, hsa-miR-5680, hsa-miR-593-3p, hsa-miR-603, hsa-miR-607, hsa-miR-6072, hsa-miR-616-3p, hsa-miR-616-5p, hsa-miR-630, hsa-miR-643, hsa-miR-664a-3p, hsa-miR-6732-3p, hsa-miR-676-3p, hsa-miR-6771-3p, hsa-miR-6809-3p, hsa-miR-6817-3p,
hsa-miR-6818-3p, hsa-miR-6828-3p, hsa-miR-6833-3p, hsa-miR-6873-3p, hsa-miR-6888-3p, hsa-miR-6891-3p, hsa-miR-6894-3p, hsa-miR-6895-3p, hsa-miR-7110-3p, hsa-miR-7114-3p, hsa-miR-767-3p, hsa-miR-7853-5p, hsa-miR-8080, hsa-miR-8485, hsa-miR-885-5p, hsa-miR-92a-3p, hsa-miR-92b-3p, hsa-miR-93-5p
